Factor: lin-35 (Retinoblastoma-like protein homolog lin-35)
Organism: Caenorhabditis elegans
Source: ChIP-Atlas target genes
Method: ChIP-seq peaks within 1 kb of the transcription start site, averaged over public experiments; at most 1,000 genes are listed

Genes ranked by mean peak score (1000):
eelo-2, rbd-1, T23F6.3, Y39B6A.43, T26E3.4, ska-3, rps-12, tasp-1, rnf-113, K01G5.10, rpl-35, vps-22, C27F2.9, rbg-2, T22C1.12, daf-15, dbt-1, ego-2, Y53H1C.3, pash-1, ttc-7, ddp-1, tra-3, dld-1, nspg-9,
nssp-45, hyls-1, hpo-9, smu-1, tomm-20, sec-61.G, F32D8.13, sas-5, piit-1, exos-2, H35B03.2, pafo-1, cyn-10, lin-36, npp-19, F32D8.7, mrpl-47, C55A6.7, fipr-17, Y48A6B.3, mafr-1, syf-3, spas-1, cmtr-2, Y32H12A.8,
W03A5.2, C55A6.11, fbxa-90, efl-1, rif-1.1, F11E6.10, sec-12, K02B12.2, umps-1, lrpr-1, M70.5, prx-19, top-2, npp-3, npp-22, tbck-1, fbxb-88, aipl-1, nbet-1, Y59E9AL.36, Y17G7B.18, utp-20, set-21, rpl-7A, T10E9.8,
T10E9.2, rab-18, par-2, kbp-4, btb-4, bath-5, ppfr-2, D2092.10, C49A9.10, fan-1, F59H6.14, cdc-48.1, Y55F3BR.1, srpa-68, srh-16, mrpl-55, klp-18, cogc-2, C06A1.6, mes-2, pfs-2, agl-1, taf-6.2, Y37E11AL.3, Y45G12C.16,
C13B7.6, wht-3, misc-1, B0432.10, let-858, rom-4, F59A6.11, C45G9.2, C45G9.11, har-1, san-1, ZC328.5, cox-5A, hrpu-2, mtm-9, pptr-2, ruvb-2, T22D1.18, kle-2, C29E4.12, sna-2, T13F2.6, phb-2, slc-36.4, mppb-1,
fem-3, elb-1, Y41C4A.9, Y41C4A.11, pqn-21, cye-1, pfd-5, exos-9, mrps-16, ilcr-2, smr-1, ndc-80, col-2, dpl-1, lsy-2, gcn-1, rnf-1, ints-1, gtbp-1, glt-3, K08F4.3, srr-10, clic-1, eif-3.C, F26G1.1,
pig-1, F36D3.1, suds-3, rmh-2, pdhk-2, isy-1, F19B10.1, F38A1.8, ZK418.5, T07F10.3, sas-4, F10E9.11, F10E9.10, ZK795.3, ZK795.2, ttc-37, rsp-4, ndx-6, acl-6, F08F3.8, Y53C12A.3, vars-1, slr-2, rpl-22, ify-1,
mif-3, F13G3.10, F28C1.1, C54D10.10, unc-45, lep-2, rde-2, pfd-6, cest-5.1, C01B10.9, trm-2A, H14E04.2, D2005.4, D2005.3, cdt-1, F48A11.4, Y59C2A.2, C33C12.10, eas-1, isw-1, dnj-9, stip-1, C07E3.9, romo-1, eef-2,
clsp-1, E03H4.8, ZK829.7, mrpl-28, slc-25A32, gei-14, klp-13, cav-2, micu-3, Y59A8B.12, puf-9, atat-2, strm-1, cic-1, gex-3, vps-28, spcs-3, K12H4.5, K12H4.3, cpsf-1, rps-19, hsr-9, rnr-1, sri-5, rsr-1,
W02H5.2, W02H5.19, W02H5.11, spn-4, spe-39, F57C9.4, wdr-12, mff-2, plk-1, knl-1, C02F5.2, C02F5.10, Y87G2A.18, Y87G2A.1, rps-20, ekl-4, set-16, drr-2, supr-1, dnj-28, W04B5.5, W04B5.3, T26C5.3, rft-2, nra-2,
lin-53, K12H4.6, rpl-37A, bop-1, spot-1, B0361.11, rcq-5, his-69, Y53F4B.9, Y53F4B.11, fmo-5, Y66D12A.10, F36A2.7, efr-3, F13H8.2, enee-1, Y73B3A.4, tag-280, rps-28, Y41D4B.4, mesp-1, acdh-13, tag-281, vig-1, mys-1,
VC5.2, mcm-2, set-17, T21B10.4, gcn-2, Y81G3A.1, kin-19, Y41E3.1, wdr-46, Y53C12A.6, ubc-7, dnsn-1, C24H12.4, haf-3, F57A10.2, lem-4, Y55F3BR.11, C03H5.5, C03H5.3, vps-51, lin-35, simr-1, C06A5.3, dhhc-4, ZK757.1,
rps-15A, polh-1, F53A3.7, pqn-80, W09C5.12, mog-3, zyg-1, sam-4, ddl-1, F59E12.17, rcat-1, mcm-3, nssp-71, rsl-24D1, pir-2, mfsd-13.1, imb-1, ric-19, pmlr-1, C32E8.4, snr-6, Y49E10.16, smg-8, div-1, cor-1,
cct-8, Y55F3AR.2, usp28, rpl-3, ivns-1, C30F12.2, K02F3.2, rps-5, air-2, B0207.6, pabp-2, marc-3, vps-72, C17E4.11, mek-5, C37A2.8, hrpa-1, attf-2, F09G2.2, usip-1, srd-4, smc-4, F35G12.7, mrpl-44, mccc-2,
rps-23, dpm-3, pph-4.2, vha-16, eef-1G, ctf-4, let-630, hcp-6, F16B12.6, thoc-5, rmif-2, Y104H12D.2, hat-1, M03C11.3, pcmd-1, dhhc-7, smc-5, C37A5.7, atm-1, F56C11.3, mig-5, cct-1, thk-1, rad-51, ppm-1.A,
cwc-15, orc-5, cyb-1, citk-1, Y39G8B.2, let-391, plp-1, cash-1, F45E4.6, vps-33.1, sdz-1, F01F1.3, F01F1.15, F01F1.11, nol-6, Y51H7C.3, F40F8.11, iff-1, zip-4, nol-58, phm-2, gpap-1, scpr-1, mcm-7, hpo-18,
figl-1, metr-1, sws-1, mrps-35, rps-4, Y43B11AR.3, cku-80, R07E5.7, iff-2, F54C9.14, E01B7.2, C06H5.8, rab-5, nmat-2, marb-1, F35G2.3, allo-1, R102.11, F26G1.15, snrp-3, ubc-18, R01H2.8, nep-26, mdt-22, clpp-1,
dhs-1, hex-3, fbxb-85, tmie-1, rpb-6, dohh-1, F13A7.14, snr-3, rsp-5, C04A11.2, ufd-3, C05C10.5, sas-6, Y45F10D.7, F02E9.3, F02E9.1, nduf-2.2, dlc-1, pole-3, penr-1, rme-8, aspm-1, lipt-1, C24F3.2, dsh-2,
crn-1, emb-5, rpb-12, daf-10, aly-2, prp-19, emb-1, K10D2.5, mcm-4, Y39G10AR.32, H05C05.2, K08D12.3, hcp-1, pola-1, Y47D3A.1, lam-1, W03F8.4, mdh-2, F20H11.4, T26E3.5, zen-4, F40E3.3, R04F11.5, R04F11.2, acy-1,
rha-2, pbs-1, F21D5.7, F21D5.6, tba-2, C47B2.2, sti-1, skp-1, app-1, tost-1, arx-6, unc-61, sut-6, B0511.19, hpr-17, F32A11.1, plrg-1, dph-2, C09G5.7, set-18, cmt-1, tag-52, tipn-1, tre-1, dad-1,
fbxl-2, lig-1, C29A12.1, R02F2.7, R02F2.4, sop-3, tsfm-1, rpl-19, capg-2, Y25C1A.8, metl-17, F32A7.8, slmp-1, nfi-1, ttr-20, ama-1, mrt-2, F53F1.3, cdc-73, nop-1, nono-1, F53H1.4, ddx-46, nefr-1, sep-1,
F56A8.3, wapl-1, htz-1, trr-1, C47D12.2, F53F8.6, F53F8.5, cls-3, prcc-1, C39E9.12, rde-3, K04F10.3, rps-16, mut-15, fib-1, M57.2, M57.1, Y71H2AM.3, smo-1, K12C11.7, mog-4, rpb-8, rars-1, prp-8, bath-42,
patr-1, dna-2, snt-2, rps-29, ZK643.5, ZK643.2, nurf-1, kbp-3, VW02B12L.2, hpo-8, T15B7.15, cdgs-1, R05H5.3, pole-1, sec-24.1, F54D10.5, rae-1, madf-8, gsr-1, cogc-6, air-1, kbp-1, exo-1, cra-1, K04C2.8,
rpl-15, K11H12.8, K11H12.1, thoc-3, spd-2, F32H2.10, sel-9, W02D7.6, lin-7, Y54G11A.9, Y54G11A.17, elof-1, vps-39, sqv-6, Y50D4C.6, tiar-1, lelo-4, C18A3.10, gbas-1, hrpf-2, bli-6, pqn-70, algn-10, rgr-1, gpr-2,
wdr-60, orc-1, dhs-11, C27F2.7, C27F2.10, tram-1, ppm-1.D, Y54F10BM.13, teg-1, mcm-10, ciao-2B, sup-35, Y48A6C.4, zhit-1, hel-1, C26D10.4, sluh-7, ldp-1, cpi-2, abhd-11.2, nsph-1.2, psf-1, dtmk-1, R53.4, clec-104,
ciao-1, acl-2, Y105E8A.14, rbm-28, orc-3, npp-23, nasp-2, sly-1, sip-1, lin-23, ima-2, eif-3.B, lem-3, K07A1.17, K08F9.4, K08F9.1, rpn-11, K07D4.2, chd-1, wshc-4, pqn-51, K11D12.14, rpl-36A, nuo-1, nbs-1,
C09H10.4, nth-1, mcm-5, let-754, C29E4.15, syp-3, F39H2.3, npp-5, F07A11.4, spg-7, C50B6.3, pisy-1, tim-1, Y75B8A.23, eif-3.H, C41D11.3, adk-1, Y4C6B.7, Y4C6B.1, cnk-1, T25G3.3, mel-32, Y94H6A.3, act-2, act-1,
dog-1, F33H2.2, tcab-1, apg-1, wip-1, larp-1, sld-2, larp-5, swsn-4, spo-11, lsm-5, tfg-1, tdpt-1, tag-77, mes-6, cks-1, C09G4.4, rfc-1, pmp-3, szy-20, C18E9.5, ttb-1, spdl-1, snpc-1.1, mcd-1,
rps-3A, ifet-1, cct-5, atf-7, F25F2.1, coh-3, bmk-1, sdc-1, rsp-6, C33H5.13, ndua-5, tyms-1, abcf-2, T27E9.2, cmtr-1, T26C11.4, melo-2, npp-12, thum-1, T23H2.3, spop-1, arid-1, fncm-1, Y48C3A.20, jtr-1,
Y77E11A.7, mbf-1, nse-4, hcp-2, atl-1, exos-1, F26D11.13, F26D11.12, eef-1B.1, aco-2, coa-3, F35D11.4, K03H1.7, rpl-28, mrpl-49, zfyv-19, mrpl-37, lin-38, T10B5.3, ssup-72, K07B1.7, wdr-5.3, mre-11, swsn-3, mtr-4,
catp-6, smc-6, pcs-1, rsp-2, rsp-1, phf-10, swp-1, rpl-23, C13B4.1, rps-21, lpd-3, spe-47, pid-3, pqn-16, trpp-10, Y71G12A.4, swd-2.2, hcf-1, mbtr-1, Y48G1A.2, Y48G1A.1, rpl-5, col-38, knl-2, C27C12.4,
C27C12.1, nhr-15, zig-11, F28F8.9, tkt-1, lipl-7, F23C8.8, mcm-6, R10E11.9, cct-6, alh-9, cdt-2, T01C3.2, sod-1, rga-4, C25A11.2, dnj-11, F38A5.2, nprt-1, icp-1, Y39G10AR.9, unc-59, ilkp-1, W09C5.1, F33A8.4,
rcor-1, ska-1, Y106G6H.16, lin-9, rpb-11, W01G7.4, Y62F5A.12, elo-1, Y57A10A.14, Y57A10A.13, pdr-1, mdt-29, cyk-4, wrt-5, pcn-1, Y73B6BL.29, fzy-1, F12A10.8, rpl-11.2, mcrs-1, atp-1, sec-31, dnj-23, T24H10.4, R07E4.5,
R07E4.3, ztf-7, rpt-1, nol-10, cyn-1, cgh-1, C07H6.9, sap-140, sars-2, W03B1.9, dot-1.1, rpl-14, mdf-1, imb-3, mak-2, usp-46, usp-14, rpl-37.1, ccdc-47, rfc-4, eef-1A.1, snpc-3.4, ran-1, dkc-1, Y65A5A.2,
ahcy-1, fce-2, F48F5.8, rpl-18A, cyc-2.1, Y17G9B.5, mix-1, R06F6.12, pqn-59, pqbp-1.1, Y75B8A.7, mrrf-1, col-72, nduf-11, pho-12, tofu-6, skpt-1, F48E8.8, cec-5, gon-4, pole-4, nsun-5, metl-2, B0212.3, M02D8.3,
sucl-2, F19B6.1, R04F11.3, rde-4, cox-14, Y70G10A.4, F55A11.4, kup-1, pold-1, jmjc-1, T28F2.2, cbd-1, F22E5.9, F22E5.21, set-4, xnd-1, madf-11, wdr-37, ints-5, fbxc-23, csc-1, chk-1, nstp-5, gmn-1, Y75B8A.19,
Y75B8A.18, polq-1, him-10, rtcb-1, rpb-3, pas-4, dock-11, F22G12.4, rad-50, rsa-1, clec-87, F54E7.9, C09E9.1, npp-8, W04A8.2, W04A8.1, mec-6, rec-1, pif-1, npp-15, C29E4.13, sys-1, clu-1, prp-40, chaf-2,
Y71G12B.30, F44E2.9, F44E2.8, usp-39, nep-18, lhpp-1, hsp-6, C37H5.5, tin-13, DY3.8, chmp-7, nuaf-1, bir-2, nit-1, metl-6, sup-46, cki-2, eco-1, tbb-1, rib-2, rbc-2, ndua-8, Y54F10AM.15, rpl-6, daf-31,
K07H8.2, nucl-1, idh-1, spin-4, rsp-3, npp-9, golg-4, F59A2.5, atx-3, tcer-1, ZK1127.5, his-41, mrpl-45, Y119D3B.12, fau-1, rpl-39, C26F1.3, vha-8, C17H12.2, spr-2, Y44A6C.1, pot-1, ggtb-1, par-5, M117.3,
ceh-39, T26C11.9, ncbp-2, F26A3.1, pro-3, Y39B6A.13, nrde-2, atad-3, skih-2, F01G4.4, toe-2, hsp-90, C47E8.4, C47E8.11, hut-1, lpd-6, dscc-1, rpt-2, aps-1, ncap-1, Y110A2AR.1, rpl-12, txdc-9, popl-1, mrps-17
